HIR complex
Macaca mulatta, Gene Ontology annotations

A protein complex proposed to be involved in replication-independent nucleosome assembly, by promoting histone deposition onto DNA. For example, in Saccharomyces, the complex contains Hir1p, Hir2p, Hir3p, and Hpc2p.

Identifier: GO:0000417
Synonyms: HIRA complex
Parent terms: is a protein-containing complex
Aspect: cellular component
Evidence codes: IBA biological aspect of ancestor; IEA electronic annotation

Genes annotated directly (4):
- UBN2 (ubinuclein 2): part of, IEA
- HIRA (histone cell cycle regulator): part of, IBA; IEA
- CABIN1 (calcineurin binding protein 1): part of, IEA
- UBN1 (ubinuclein 1): part of, IEA
